Gene list: 15548776-Figure3b
Species: Homo sapiens
Database: Harmonizome dataset GeneSigDB Published Gene Signatures
Study: PMID:15548776
Link: http://genesigdb.org/genesigdb/signaturedetail.jsp?signatureId=15548776-Figure3b
Set type: PubMedID
Association: gene-PubMedID associations by PubMedID of publication reporting gene signature
Measurement: association by data aggregation

Genes (22):
C1QA F8 MITF IRAG1 PELO LGMN C4A NDN C3AR1 PXDC1 BLVRA TLR5 SEPTIN10 OASL HOXD8 C1QB FCGR1A GPRC5B ME1 SCARB2 DHRS3 DUSP3
